Organism: Homo sapiens
Source: miEAA, miRPathDB KEGG mature

microRNAs (23):
- hsa-miR-1-3p
- hsa-miR-548v
- hsa-miR-218-5p
- hsa-miR-378a-3p
- hsa-miR-4320
- hsa-miR-6505-5p
- hsa-miR-615-3p
- hsa-miR-5572
- hsa-miR-3661
- hsa-miR-30a-5p
- hsa-miR-621
- hsa-miR-3115
- hsa-miR-2277-3p
- hsa-miR-3684
- hsa-miR-187-5p
- hsa-miR-7-1-3p
- hsa-miR-561-3p
- hsa-miR-548ao-3p
- hsa-miR-221-3p
- hsa-miR-125b-5p
- hsa-miR-8088
- hsa-miR-708-5p
- hsa-miR-185-5p

microRNA set: mRNA surveillance pathway
